abnormal embryonic tissue physiology
Mus musculus (genes given as human orthologs), Harmonizome dataset MPO Gene-Phenotype Associations

any functional anomaly in any of the tissues of the embryo proper (Mammalian Phenotype Ontology, MP_0008932)

Link: http://www.informatics.jax.org/searches/Phat.cgi?id=MP:0008932
Set type: phenotype
Association: gene-phenotype associations from phenotyping studies of knockout mice
Measurement: association by various assays depending on phenotype

Genes (81):
- AATF (apoptosis antagonizing transcription factor)
- ADAMTS20 (ADAM metallopeptidase with thrombospondin type 1 motif 20)
- AHCTF1 (AT-hook containing transcription factor 1)
- ALDH1A2 (aldehyde dehydrogenase 1 family member A2)
- BICC1 (BicC family RNA binding protein 1)
- CAPNS1 (calpain small subunit 1)
- CDH1 (cadherin 1)
- CDK7 (cyclin dependent kinase 7)
- CDK8 (cyclin dependent kinase 8)
- CDX2 (caudal type homeobox 2)
- CFL1 (cofilin 1)
- CHD7 (chromodomain helicase DNA binding protein 7)
- CHORDC1 (cysteine and histidine rich domain containing 1)
- CHRD (chordin)
- CIMAP3 (ciliary microtubule associated protein 3)
- COPS5 (COP9 signalosome subunit 5)
- DAB2 (DAB adaptor protein 2)
- DAD1 (defender against cell death 1)
- DDX11 (DEAD/H-box helicase 11)
- DIDO1 (death inducer-obliterator 1)
- DMBT1 (deleted in malignant brain tumors 1)
- DNAH11 (dynein axonemal heavy chain 11)
- EEF2 (eukaryotic translation elongation factor 2)
- EFNB1 (ephrin B1)
- EFNB2 (ephrin B2)
- ERBB2 (erb-b2 receptor tyrosine kinase 2)
- ERBB3 (erb-b2 receptor tyrosine kinase 3)
- EXT1 (exostosin glycosyltransferase 1)
- FGF8 (fibroblast growth factor 8)
- FGFR1 (fibroblast growth factor receptor 1)
- FOLR1 (folate receptor alpha)
- FOXI3 (forkhead box I3)
- FOXJ1 (forkhead box J1)
- GBX2 (gastrulation brain homeobox 2)
- GINS1 (GINS complex subunit 1)
- GINS4 (GINS complex subunit 4)
- HIF1A (hypoxia inducible factor 1 subunit alpha)
- HOXA1 (homeobox A1)
- HSPA5 (heat shock protein family A (Hsp70) member 5)
- INVS (inversin)
- JUN (Jun proto-oncogene, AP-1 transcription factor subunit)
- KAT8 (lysine acetyltransferase 8)
- KIF11 (kinesin family member 11)
- KIF3A (kinesin family member 3A)
- KIT (KIT proto-oncogene, receptor tyrosine kinase)
- MAD2L1 (mitotic arrest deficient 2 like 1)
- MED12 (mediator complex subunit 12)
- MKS1 (MKS transition zone complex subunit 1)
- NANOG (Nanog homeobox)
- NBN (nibrin)
- NCAPG2 (non-SMC condensin II complex subunit G2)
- NLE1 (notchless homolog 1)
- NOTO (notochord homeobox)
- NRG1 (neuregulin 1)
- NUSAP1 (nucleolar and spindle associated protein 1)
- ODC1 (ornithine decarboxylase 1)
- OVOL2 (ovo like zinc finger 2)
- PAX3 (paired box 3)
- PDPK1 (3-phosphoinositide dependent protein kinase 1)
- PHOX2B (paired like homeobox 2B)
- PRPF19 (pre-mRNA processing factor 19)
- PTPMT1 (protein tyrosine phosphatase mitochondrial 1)
- RBM19 (RNA binding motif protein 19)
- RET (ret proto-oncogene)
- RIPPLY3 (ripply transcriptional repressor 3)
- SEMA3C (semaphorin 3C)
- SMARCA5 (SNF2 related chromatin remodeling ATPase 5)
- SMARCB1 (SWI/SNF related BAF chromatin remodeling complex subunit B1)
- SOX10 (SRY-box transcription factor 10)
- TAF10 (TATA-box binding protein associated factor 10)
- TBX1 (T-box transcription factor 1)
- TCOF1 (treacle ribosome biogenesis factor 1)
- TERF1 (telomeric repeat binding factor 1)
- TGS1 (trimethylguanosine synthase 1)
- UBA3 (ubiquitin like modifier activating enzyme 3)
- UBE2I (ubiquitin conjugating enzyme E2 I)
- UBR2 (ubiquitin protein ligase E3 component n-recognin 2)
- VCL (vinculin)
- XAB2 (XPA binding protein 2)
- ZEB2 (zinc finger E-box binding homeobox 2)
- ZPR1 (ZPR1 zinc finger)
